Gene set: Common Atrioventricular Valve MP:0010607
Species: Mus musculus
Database: Enrichr library MGI Mammalian Phenotype Level 4 2024
Set type: genes associated with a phenotype
Resource: http://www.informatics.jax.org/

Genes (13):
Anks6 Arid2 Ccn1 Cited2 Dnah11 Dnah5 Gata4 Gja5 Gpc3 Nr1d2 Pitx2 Pkd1 Zfpm2
